# RNA nuclease activity

Organism: Danio rerio
Source: Gene Ontology annotations
Aspect: molecular function
Evidence codes: IBA biological aspect of ancestor; IDA direct assay; IEA electronic annotation; ISS sequence or structural similarity

Catalysis of the cleavage of phosphodiester bonds in chains of RNA.

Genes annotated directly (2):
- rnasel3 (ribonuclease like 3): enables, IDA PMID:16861230; IDA PMID:17347156; IDA PMID:18508078; IBA
- n4bp1 (nedd4 binding protein 1): enables, ISS; IBA

Genes annotated directly: enables, IEA (10):
- dis3 (DIS3 exosome endoribonuclease and 3'-5' exoribonuclease)
- dis3l (DIS3 like exosome 3'-5' exoribonuclease)
- dis3l2 (DIS3 like 3'-5' exoribonuclease 2)
- endou (endonuclease, poly(U) specific)
- endou2 (endonuclease, polyU-specific 2)
- ern1 (endoplasmic reticulum to nucleus signaling 1)
- ern2 (endoplasmic reticulum to nucleus signaling 2)
- helz2a (helicase with zinc finger 2a)
- helz2b (helicase with zinc finger 2b)
- helz2c (helicase with zinc finger 2c)

Shown not to apply (1):
- samhd1a (SAM domain and HD domain 1a): enables, ISS

Further genes annotated to more specific terms (52):
- ago2 (argonaute RISC catalytic component 2)
- ago3a (argonaute RISC catalytic component 3a)
- ago3b (argonaute RISC catalytic component 3b)
- cnot6a (CCR4-NOT transcription complex, subunit 6a)
- cnot6l (CCR4-NOT transcription complex subunit 6 like)
- cnot7 (CCR4-NOT transcription complex, subunit 7)
- cuzd1.1 (CUB and zona pellucida like domains 1, tandem duplicate 1)
- dbr1 (debranching RNA lariats 1)
- dicer1 (dicer 1, ribonuclease III)
- elac1 (elaC ribonuclease Z 1)
- elac2 (elaC ribonuclease Z 2)
- exosc10 (exosome component 10)
- fen1 (flap structure-specific endonuclease 1)
- gng2 (G protein subunit gamma 2)
- hspa12b (heat shock protein family A (Hsp70) member 12B)
- im:7147916 (im:7147916)
- ints11 (integrator complex subunit 11)
- isg20 (interferon stimulated exonuclease gene)
- lactb2 (lactamase, beta 2)
- las1l (LAS1 like ribosome biogenesis factor)
- mrpl44 (mitochondrial ribosomal protein L44)
- nob1 (NIN1 (RPN12) binding protein 1 homolog)
- nocta (nocturnin a)
- noctb (nocturnin b)
- pan2 (poly(A) specific ribonuclease subunit PAN2)
- parn (poly(A)-specific ribonuclease (deadenylation nuclease))
- pde12 (phosphodiesterase 12)
- piwil1 (piwi-like RNA-mediated gene silencing 1)
- piwil2 (piwi-like RNA-mediated gene silencing 2)
- pld6 (phospholipase D family, member 6)
- pop5 (POP5 homolog, ribonuclease P/MRP subunit)
- prorp (protein only RNase P catalytic subunit)
- rexo2 (RNA exonuclease 2)
- rnaseh1 (ribonuclease H1)
- rnaseka (ribonuclease, RNase K a)
- rnasekb (ribonuclease, RNase K b)
- rnaset2 (ribonuclease T2)
- rnaset2l (ribonuclease T2, like)
- rpp38 (ribonuclease P/MRP 38 subunit)
- si:dkey-150i13.2 (si:dkey-150i13.2)
- slc52a2 (solute carrier family 52 member 2)
- snd1 (staphylococcal nuclease and tudor domain containing 1)
- swt1 (SWT1 RNA endoribonuclease homolog)
- thy1 (Thy-1 cell surface antigen)
- toe1 (target of EGR1, exonuclease)
- tsen34 (TSEN34 tRNA splicing endonuclease subunit)
- usb1 (U6 snRNA biogenesis 1)
- xrn1 (5'-3' exoribonuclease 1)
- xrn2 (5'-3' exoribonuclease 2)
- zc3h12aa (zinc finger CCCH-type containing 12Aa)
- zc3h12ab (zinc finger CCCH-type containing 12Ab)
- zgc:110269 (zgc:110269)

Identifier: GO:0004540
Synonyms: ribonuclease activity
Parent terms: is a nuclease activity; is a catalytic activity, acting on RNA
Child terms with annotated genes: RNA endonuclease activity (40); RNA exonuclease activity (19); tRNA-specific ribonuclease activity (6); double-stranded RNA-specific ribonuclease activity (2)
